Organism: Homo sapiens
Source: ChEA3 tissue library, brain
Content: genes co-expressed with the factor in samples of this tissue

Co-expressed genes (300):
RP11-434D2.11, RPL7, CMB9-14B22.1, SOX9, OTX2, RP11-794P6.2, XRCC6, ZIC2, SLAMF9, TOB1, SAR1A, GLI3, ZFHX4, RP11-126O22.4, CTC-359D24.3, AC084121.17, ARID2, SYNE2, TRA2A, TPBG, CBX5, FOXG1, CKS2, CSNK1A1, MTPAP,
THUMPD1, UBTFL2, TSPAN6, CNOT9, MMS22L, CTD-2552B11.3, PTBP2, RP11-572P18.1, THRAP3, TMEM41B, INTS14, ADNP, EIF4E, TGIF1, ANKRD10, LSM12, EFHC1, C2orf78, ZNF814, ZNF57, PHIP, CHP1, MAPK1IP1L, NBPF14, ZIC5,
RSPO3, DEPDC4, CASP2, PTPN7, SPDYE11, ZNF286A, CDON, H3-3B, TMEM236, FYB2, SKIDA1, ANP32E, LHX2, MTF2, STRN3, TNFSF14, USP3, C1orf56, ZNF292, HBP1, RP11-109N23.5, DCLRE1C, SHISA2, ZNF121, XRRA1,
AEBP2, EFCAB3, PPP6R3, TRAPPC2, EIF3E, RDH16, SSR1, CTD-2134P3.2, HAUS5, SHISAL2A, MIER1, COL4A6, OCLN, GTF2IP20, SPDYE9, SPDYE8, RP5-1099C19.2, CTCFL, INSL6, AC066615.1, CENPI, PAN3, RP4-635E18.9, RDH10, TLK1,
RO60, SET, TMEM33, KLHL28, GSTP1, WEE1, NBPF8, WTAP, RSPO1, MID1, PLS1, NCAN, AASS, RBPJ, ZNF518B, RP11-599B13.9, ZGRF1, PRND, HMGN2, EMX2, RPS11, F2RL3, ARRDC3, PARD6B, PRRG4,
CREB5, CXADR, NCK1, AL365202.1, CCDC38, RP11-286N22.8, TMEM209, METTL22, PPIE, RP1-76C18.1, SALL3, PKD1L2, NUP43, SRSF6, MSH2, COX15, LDHAL6CP, MAF, COL4A5, FANCD2, RP4-814D15.1, LY9, PDK1, POGZ, DDX5,
SULT2A1, CRYZ, RBBP4P1, DUOX2, ZNF665, PAFAH1B2, SLC5A5, NUP107, FBXO48, TCF23, ARF6, CABP4, NFIA, PEX2, AC008810.1, AL135745.1, ZNF785, SFRP1, ACSM2B, ZNF317, SF3B1, GALR1, TMPRSS11B, CFAP107, ZNF286B,
RP11-113D6.10, C1orf167, MOB1A, LYL1, TRIM59, IYD, REST, ATP6V0D2, PARP15, LDHC, HNRNPH1, FFAR4, DPYSL2, POTEH, AGO1, NR6A1, EYA3, NUSAP1, MFAP2, SARNP, RP11-343H5.4, PAICS, HSP90AB1, PDCD4, TSKU,
SEC31A, SRSF10, NHSL1, NANOG, ZC3HAV1L, SLC22A25, RP11-674E16.1, BSND, ZNF22, XKR5, PDE6A, ZNF521, SINHCAF, GPBP1, GAS1, SRPRB, NPAP1, RP11-139K1.2, H3P6, GFI1B, IGDCC4, BAG4, CNTNAP2, RARS1, NDC80,
EPHA7, COLEC11, NONO, LINC02898, KCNE1, LINC01347, PTTG1, RP11-157L3.11, SLC23A3, NBPF10, BNIP3L, MIOXP1, SAXO6, PPP1CB, NIBAN3, C6orf62, GGNBP1, HAUS6, UPB1, GTF2IP7, CPSF3, ZNF716, HMGB1, CLK4, C18orf54,
ILF2, LRRC74B, AJUBA, CTTNBP2NL, DCAF16, RRM1, HTR3B, NHLRC3, EEF1A1, SGPL1, LIPG, NOTO, TMPRSS4, TP53, TFAP2C, RP11-515E23.1, SRSF3, SMIM31, RAB2B, RP11-57B24.2, RP11-1016B18.1, WNT2B, ALPK1, RAD52, ENAH,
SLX4IP, SPDYE15, EGFL6, CSTF1, PCMTD1, G2E3, G6PC1, PLIN5, HCAR1, CAPZA1, PGM3, POGLUT1, VRK1, CNKSR1, SPATA1, TRGVB, SBNO1, ZCCHC10, GUSBP3, OTUD6A, SPATA6L, RP11-124G5.1, SULT1E1, EFNA5, RP11-368M16.6

Transcription factor: OTX1 (orthodenticle homeobox 1)
